# BIOCARTA_COMP_PATHWAY

Organism: Homo sapiens
Source: MSigDB 2026.2.Hs, BioCarta pathways

Complement Pathway. The complement pathway consists of a series of over thirty proteins in plasma that are part of the immune response. Activation of the complement system lyses bacterial cells, forms chemotactic peptides (C3a and C5a) attracting immune cells, and increases phagocytotic clearance of infecting cells. Complement can also increase the permeability of vascular walls and cause inflammation. Most complement proteins exist in plasma as inactive precursors that cleave and activate each other in a proteolytic cascade in response to three different mechanisms by which the complement system is activated, the classical pathway, the alternative pathway and the lectin-induced pathway. These three systems are distinct in the initiation of the proteolytic cascade but share most of their components and all three converge in the creation of a C3 convertase that cleaves the C3 complement protein, leading ultimately to the formation of the membrane attack complex, MAC, a pore causing lysis of cells. The classical pathway is activated by the recognition of foreign cells by antibodies bound to the surface of the cells. The alternative and lectin-induced pathways are both antibody independent. Proteolysis is triggered in the alternative pathway by the spontaneous activation of C3 convertase from C3 and is triggered in the lectin-induced pathway by the recognition of carbohydrates on the bacterial cell surface by mannan-binding protein, Mbp. In addition to providing a key part of the response to bacterial infection, the complement system can be involved in the response to fungi, viruses and protists. While activation of the complement system is a key part of the immune system, it must also be kept in check to prevent inappropriate or exaggerated responses. Twelve different proteins have been identified that inhibit complement activation to control the system, including Factor H, Factor I and C1 inhibitor. Deficiencies in components of the complement system have been identified in humans that cause a variety of immune related disorders. C3 deficiency is associated with recurrent bacterial infections, while a lack of C2 can cause antibody-antigen complexes to accumulate and cause the autoimmune disorder systemic lupus erythematosus. People lacking C1 inhibitor have also been identified and found to be prone to uncontrolled complement activation and dangerous swelling through production of C3a and C5a anaphylotoxins.

Members (20):
C1QA, C1QB, C1QC, C1R, C1S, C2, C3, C4A, C4B, C4B_2, C5, C6, C7, C8A, C9, CFB, CFD, MASP1, MASP2, MBL2
